Disease: Ehlers-Danlos syndrome musculocontractural type 1
Species: Xenopus laevis
Database: Alliance of Genome Resources disease annotations
Description: An Ehlers-Danlos syndrome that is characterized by distinctive craniofacial dysmorphism, congenital contractures of thumbs and fingers, clubfeet, severe kyphoscoliosis, muscular hypotonia, hyperextensible thin skin with easy bruisability and atrophic scarring, wrinkled palms, joint hypermobility, and ocular involvement and that has material basis in homozygous or compound heterozygous mutation in the CHST14 gene on chromosome 15q14.
Identifier: DOID:0080736
Synonyms: adducted thumb, clubfoot, and progressive joint and skin laxity syndrome; adducted thumb-clubfoot syndrome; adducted thumbs Dundar type; ATCS; CHST14-RELATED CONDITION; CHST14-RELATED DISORDERS
Parent terms: is a autosomal recessive disease; is a Ehlers-Danlos syndrome
Evidence codes: IEA electronic annotation

Associated genes (1):
- chst14.L (carbohydrate (N-acetylgalactosamine 4-0) sulfotransferase 14 L homeolog): implicated via orthology, IEA based on CHST14 (Hsa)
